GO0030425 dendrite
Homo sapiens, miEAA, miRWalk GO mature

microRNAs (133):
- hsa-miR-99b-5p
- hsa-miR-130b-3p
- hsa-miR-203a-3p
- hsa-miR-10a-5p
- hsa-miR-132-3p
- hsa-miR-15b-5p
- hsa-miR-296-3p
- hsa-miR-744-3p
- hsa-miR-129-5p
- hsa-mir-31
- hsa-miR-377-3p
- hsa-miR-92a-3p
- hsa-miR-30c-5p
- hsa-miR-320a-3p
- hsa-miR-373-3p
- hsa-miR-103a-3p
- hsa-miR-15a-5p
- hsa-miR-328-3p
- hsa-miR-1296-5p
- hsa-miR-30e-3p
- hsa-miR-20a-3p
- hsa-miR-505-3p
- hsa-let-7a-5p
- hsa-miR-302c-3p
- hsa-miR-186-5p
- hsa-miR-1260b
- hsa-miR-24-3p
- hsa-miR-192-5p
- hsa-miR-29a-3p
- hsa-miR-93-3p
- hsa-miR-9-5p
- hsa-miR-449c-5p
- hsa-miR-197-3p
- hsa-miR-196b-5p
- hsa-miR-185-5p
- hsa-miR-22-3p
- hsa-miR-145-5p
- hsa-miR-10b-5p
- hsa-miR-598-3p
- hsa-miR-769-5p
- hsa-miR-423-3p
- hsa-miR-27a-3p
- hsa-let-7f-5p
- hsa-miR-188-5p
- hsa-miR-423-5p
- hsa-miR-19b-3p
- hsa-miR-130b-5p
- hsa-miR-378a-3p
- hsa-miR-107
- hsa-miR-148b-3p
- hsa-miR-1229-3p
- hsa-miR-181c-5p
- hsa-miR-92b-3p
- hsa-miR-100-5p
- hsa-miR-23b-3p
- hsa-miR-1180-3p
- hsa-miR-30a-5p
- hsa-miR-200c-3p
- hsa-miR-425-5p
- hsa-miR-24-2-5p
- hsa-miR-375-3p
- hsa-miR-222-3p
- hsa-miR-335-5p
- hsa-miR-17-5p
- hsa-miR-126-3p
- hsa-miR-877-5p
- hsa-miR-18a-5p
- hsa-let-7c-5p
- hsa-miR-130a-3p
- hsa-let-7e-5p
- hsa-miR-455-3p
- hsa-miR-98-5p
- hsa-miR-149-5p
- hsa-miR-218-5p
- hsa-miR-21-5p
- hsa-miR-324-5p
- hsa-miR-1-3p
- hsa-miR-302b-3p
- hsa-miR-155-5p
- hsa-miR-181a-5p
- hsa-miR-758-3p
- hsa-miR-744-5p
- hsa-miR-99a-5p
- hsa-miR-590-3p
- hsa-miR-122-5p
- hsa-miR-34a-5p
- hsa-miR-106b-5p
- hsa-miR-324-3p
- hsa-miR-1226-3p
- hsa-miR-144-3p
- hsa-miR-200a-3p
- hsa-miR-212-3p
- hsa-miR-133a-3p
- hsa-miR-125b-5p
- hsa-miR-128-3p
- hsa-miR-615-3p
- hsa-miR-421
- hsa-miR-20a-5p
- hsa-miR-424-5p
- hsa-miR-183-5p
- hsa-miR-196a-5p
- hsa-miR-370-3p
- hsa-miR-3909
- hsa-miR-142-3p
- hsa-miR-146a-5p
- hsa-miR-29c-3p
- hsa-miR-181b-5p
- hsa-miR-221-3p
- hsa-miR-16-5p
- hsa-miR-27b-3p
- hsa-miR-25-3p
- hsa-miR-193b-3p
- hsa-miR-488-5p
- hsa-miR-339-5p
- hsa-miR-31-5p
- hsa-miR-29b-3p
- hsa-miR-18a-3p
- hsa-miR-331-3p
- hsa-let-7b-5p
- hsa-miR-30c-2-3p
- hsa-miR-1227-3p
- hsa-miR-877-3p
- hsa-miR-17-3p
- hsa-miR-361-5p
- hsa-miR-138-5p
- hsa-miR-124-3p
- hsa-miR-93-5p
- hsa-miR-26b-5p
- hsa-miR-484
- hsa-miR-7-5p
- hsa-miR-30e-5p
- hsa-miR-215-5p
- hsa-miR-19a-3p
